# Ewing sarcoma

Organism: Homo sapiens
Source: Rat Genome Database disease ontology annotations
Evidence codes: EXP inferred from experiment; IAGP association of genotype and phenotype; IEP expression pattern

A connective tissue cancer that has material basis in neural crest cells derives from undeveloped, undifferentiated neuroectoderm.

Genes annotated directly (15):
- BAP1 (BRCA1 associated deubiquitinase 1): IAGP from ClinVar PMID:17576681
- BCOR (BCL6 corepressor): IAGP from ClinVar PMID:24805859
- CD99 (CD99 molecule (Xg blood group)): IAGP from ClinVar PMID:25741868
- CIZ1 (CDKN1A interacting zinc finger protein 1): EXP from CTD PMID:17508423
- CTR9 (CTR9 component of Paf1/RNA polymerase II complex): IAGP from ClinVar PMID:25741868
- EGR2 (early growth response 2): EXP from CTD PMID:26214589
- ERCC2 (ERCC excision repair 2, TFIIH core complex helicase subunit): IAGP from ClinVar PMID:25186949
- EWSR1 (EWS RNA binding protein 1): EXP from CTD PMID:16646077; IAGP from OMIM; IAGP PMID:1522903
- FLI1 (Fli-1 proto-oncogene, ETS transcription factor): EXP from CTD PMID:11772151
- KDM3A (lysine demethylase 3A): IEP PMID:24362521
- MED12 (mediator complex subunit 12): IAGP from ClinVar PMID:21868628
- NF1 (neurofibromin 1): IAGP from ClinVar PMID:10712197
- PTPN11 (protein tyrosine phosphatase non-receptor type 11): IAGP from ClinVar PMID:25741868
- SETD2 (SET domain containing 2, histone lysine methyltransferase): IAGP from ClinVar PMID:25223734
- STAG2 (STAG2 cohesin complex component): IAGP from ClinVar PMID:27993330

Identifier: DOID:3369
Synonyms: ES; Ewing's family localized tumor; Ewing's Sarcoma; Ewing's sarcoma/peripheral primitive neuroectodermal tumor; Ewing's Tumor; Ewings sarcoma
Parent terms: is a sarcoma; is a connective tissue cancer
